Smad4 (SMAD family member 4)
Mus musculus, TransmiR v3, ChIP-seq

Level 1: binding at a predicted promoter (78):
mmu-mir-6919, mmu-mir-181d, mmu-mir-1953, mmu-mir-204, mmu-mir-1291, mmu-mir-30c-1, mmu-mir-12201, mmu-mir-6397, mmu-mir-101c, mmu-mir-6961, mmu-mir-5621, mmu-mir-7a-1, mmu-mir-1970b, mmu-mir-12198, mmu-mir-125a, mmu-mir-99b, mmu-mir-3967, mmu-mir-7031, mmu-mir-181c, mmu-mir-12205, mmu-mir-12197, mmu-mir-126a, mmu-mir-7001, mmu-mir-7687, mmu-mir-30e,
mmu-mir-8091, mmu-mir-652, mmu-mir-1945, mmu-mir-8114, mmu-mir-93, mmu-mir-5620, mmu-mir-7005, mmu-mir-7227, mmu-mir-6236, mmu-mir-7655, mmu-mir-1893, mmu-mir-338, mmu-mir-25, mmu-mir-6368, mmu-mir-7118, mmu-mir-6981, mmu-mir-680-1, mmu-mir-1946b, mmu-mir-3097, mmu-mir-8095, mmu-mir-7080, mmu-mir-6974, mmu-mir-5119, mmu-mir-1970c, mmu-mir-7237,
mmu-mir-6928, mmu-mir-1942, mmu-mir-7671, mmu-mir-6546, mmu-mir-7658, mmu-mir-1943, mmu-let-7e, mmu-mir-744, mmu-mir-6915, mmu-mir-700, mmu-mir-7054, mmu-mir-5135, mmu-mir-6963, mmu-mir-7023, mmu-mir-6374, mmu-mir-106b, mmu-mir-1898, mmu-mir-3083b, mmu-mir-12196, mmu-mir-7085, mmu-mir-7065, mmu-mir-7012, mmu-mir-9768, mmu-mir-6927, mmu-mir-3100,
mmu-mir-6914, mmu-mir-7653, mmu-mir-3089

Level 2: binding at a promoter supported by high-throughput data (104):
- mmu-let-7a-1
- mmu-let-7b
- mmu-let-7c-2
- mmu-let-7d
- mmu-let-7f-1
- mmu-mir-101b
- mmu-mir-15a
- mmu-mir-16-1
- mmu-mir-1668
- mmu-mir-1843a
- mmu-mir-1929
- mmu-mir-1931
- mmu-mir-1938
- mmu-mir-1948
- mmu-mir-1960
- mmu-mir-1967
- mmu-mir-1b
- mmu-mir-22
- mmu-mir-23b
- mmu-mir-24-1
- mmu-mir-26b
- mmu-mir-27b
- mmu-mir-2861
- mmu-mir-290a
- mmu-mir-291a
- mmu-mir-291b
- mmu-mir-292a
- mmu-mir-293
- mmu-mir-294
- mmu-mir-295
- mmu-mir-301a
- mmu-mir-3064
- mmu-mir-3075
- mmu-mir-3084-1
- mmu-mir-3087
- mmu-mir-3091
- mmu-mir-30d
- mmu-mir-3473a
- mmu-mir-3473g
- mmu-mir-3960
- mmu-mir-5106
- mmu-mir-5121
- mmu-mir-5130
- mmu-mir-5131
- mmu-mir-5616
- mmu-mir-5618
- mmu-mir-5619
- mmu-mir-568
- mmu-mir-5709
- mmu-mir-6400
- mmu-mir-6418
- mmu-mir-6541
- mmu-mir-686
- mmu-mir-6905
- mmu-mir-6911
- mmu-mir-6913
- mmu-mir-6916
- mmu-mir-6920
- mmu-mir-6921
- mmu-mir-6922
- mmu-mir-6931
- mmu-mir-6952
- mmu-mir-6955
- mmu-mir-6958
- mmu-mir-6962
- mmu-mir-6966
- mmu-mir-6967-1
- mmu-mir-6967-2
- mmu-mir-697
- mmu-mir-6970
- mmu-mir-6971
- mmu-mir-6979
- mmu-mir-6980
- mmu-mir-6984
- mmu-mir-6987
- mmu-mir-6989
- mmu-mir-6997
- mmu-mir-6998
- mmu-mir-6999
- mmu-mir-7019
- mmu-mir-7021
- mmu-mir-7022
- mmu-mir-7024
- mmu-mir-7028
- mmu-mir-7042
- mmu-mir-7057
- mmu-mir-7061
- mmu-mir-7069
- mmu-mir-7075
- mmu-mir-7077
- mmu-mir-7078
- mmu-mir-7081
- mmu-mir-7090
- mmu-mir-7115
- mmu-mir-721
- mmu-mir-7238
- mmu-mir-7651
- mmu-mir-7663
- mmu-mir-7670
- mmu-mir-7675
- mmu-mir-7676-2
- mmu-mir-8098
- mmu-mir-8107
- mmu-mir-8112
